Organism: Homo sapiens
Source: Harmonizome dataset DISEASES Text-mining Gene-Disease Association Evidence Scores
Set type: disease
Association: gene-disease associations from automated text-mining of biomedical literature
Measurement: association by text-mining

Genes (384):
APOE, FBN1, LDLR, ACTA2, CRP, APOB, AAAS, RAET1L, SCAI, ARHGAP31, CETP, LCAT, MYH11, LPA, SCARB1, TGFBR2, TGM5, HLA-DQB2, PGRMC1, SMUG1, TGFBR1, ABCG5, REN, ACE, SMAD3,
COG2, ZNF197, COL3A1, CCL2, GIP, APOA1, SOAT2, AFG2A, SCARB2, CD36, KALRN, IDUA, BAK1, GRK5, LPL, VCAM1, IL6, ABCG8, MAN2C1, PPBP, SLC7A11, TGFB2, RARRES2, MMP1, ICAM1,
GZMK, VLDLR, HOXA4, GPIHBP1, CTSS, A2M, MYLK, ABCA1, TIMP1, MPO, CD68, CXXC5, PEX14, MMP3, DUOXA1, DUOX1, MMP9, UTS2, DUOX2, GRHL1, ELN, PRKG1, MMP2, TIMP4, CMKLR1,
PF4, MYL12A, DAB2IP, TIMP2, MDH2, MBD1, MMP14, NT5C2, MDH1, UTS2R, TIMP3, HECA, RERE, ITGA2, LRSAM1, IL1RN, NCBP3, IL6ST, SOAT1, TLR4, BGN, SPP1, MMP12, CFAP74, MMP8,
EFEMP2, S1PR3, MRTFA, AGER, FBXL20, PRTN3, LCA10, TNF, ATG12, TSPO, MED28, GIPR, TNXB, INS, MMP13, CLPS, TNXA, CMA1, IRX2-DT, IL6R, C1orf105, APOBEC3G, CES1, SERPINA5, SERPINA12,
BAD, LIPG, NPEPPS, MFAP4, SERPINC1, CR1L, PCYT1A, KLK15, CST3, PDSS1, PLG, MFAP2, ITGAM, ARRB2, ALB, PLAT, CSN1S1, F2, PHF12, HEY1, IL12B, SORT1, PLAU, CMC4, F3,
ELANE, SERPINF2, GPLD1, IL1B, PTGES, ADAM17, SLC2A10, AURKC, ARL4C, LOX, TNNI3, LTBP4, VCAN, TGFB1, SELP, HBA2, HBA1, TNFRSF11B, HP, HPR, EXOC3, CPB2, MMP25, CTSG, LCN2,
AGTR1, C8G, ALOX5, JUN, C8A, SERPINE1, BNIP1, MTHFR, RAB3IL1, HAS1, ENOSF1, PIGC, ALYREF, NOS3, SMTN, FGD1, PTGER4, RRBP1, IL9R, CEBPG, C8B, S100A12, SRA1, CXCL8, FBN2,
CCR2, CTSB, TNNT2, PRUNE2, ARL6IP5, CTSD, DDO, PTGS2, BHMT2, ATG4B, LTB4R, ADAMTS1, DNM3, ERAS, ACTA1, PMF1, NOTCH1, THBS2, THBD, BHMT, ZFYVE1, MARCKSL1, IL10, TNC, CD4,
MMP7, AMH, BCO1, COL1A2, C5AR1, VEGFA, SCPEP1, FLNB, SMAD4, SEPTIN1, ITGA5, PCLAF, PLEKHG5, PRRC2A, AARD, MAL, HMGB1, IGF1, CCDC27, PRKAA2, MAPK8, CKLF, VWF, MMP24, MPL,
GET4, PRKAA1, CCN2, LARGE2, FRG2B, MYRF, UBIAD1, ATP6AP2, CD40LG, DNAJC16, SELE, CD79A, PDE9A, LTBP1, FKBP2, SLC1A7, HMOX1, PTGER3, TFAP2B, CTSA, FAM131C, CNTN3, XYLT1, ANGPTL2, NTM,
CCL3, CCR5, CAT, DECR1, CTXN2, NEUROD4, LHB, CNN3, NCOA1, PDHX, FARSA, SMAD2, OR10K2, NFIC, NFIX, AGPS, NOD1, UBE4A, ADAMTS3, DCXR, SEBOX, DLL4, EXTL3, ADAMTSL4, TXNL4B,
ADAMTSL2, UCN, NSL1, NONO, FBLN5, OR10T2, MB, ADAMTS17, ADAMTS4, PRF1, HLA-C, IL21R, NAA10, BMPER, MYL11, MFGE8, HSPG2, PTPRN2, CHRM4, LCK, F7, PER2, CD34, GOT2, RAG2,
KLF15, SLC24A5, ACVRL1, MMP11, TFPI, SDF4, DLL1, SERPINA4, KCNJ13, CASP3, SOD2, EDN1, RARS1, AKR7A3, MYL12B, SCNN1D, CXCL1, KLHL17, ADCY7, TBPL1, LGALS3, MMP23B, ADAM10, SERPINA3, CD69,
TNFRSF12A, UCN2, CDC27, DCN, ADAMTS10, PDE5A, APOLD1, MBL2, CDON, MYH10, DSTN, CTSL, TAS1R1, HMGCR, PLA2G10, SDC1, HSPA8, MMP28, SELL, KERA, PPIA, PRKCD, GOT1, DHFR, CXCR2,
S100A4, TPI1, HLA-A, PEPD, CREM, LGALS2, CAST, KLRB1, FN1

Gene list: aortic disease
An artery disease that is characterized by degeneration of the cells composing the aortic wall. (Human Disease Ontology, DOID_520)
